# TG(22:2(13Z,16Z)/20:2n6/22:6(4Z,7Z,10Z,13Z,16Z,19Z))

Organism: Homo sapiens
Source: Harmonizome dataset HMDB Metabolites of Enzymes
Set type: metabolite
Association: protein-metabolite associations by manual literature curation
Measurement: association by literature curation

Genes (34):
MTTP, PNLIPRP1, APOC3, PNLIP, CES1, LPL, CD36, LIPG, CETP, MOGAT1, APOE, PNPLA4, APOA4, LIPE, LIPC, CPT1B, APOA5, CPT1A, MOGAT3, APOA1, P4HB, PLB1, SLC27A1, APOB, LIPF,
MGLL, CPT2, DGAT2, MOGAT2, LIPA, DGAT1, PNLIPRP2, CEL, PNPLA3

Link: http://www.hmdb.ca/metabolites/HMDB54519
